Curated gene-disease associations, Comparative Toxicogenomics Database
Organism: Homo sapiens
Each line gives the genes, then the name.

PRKACG (OMIM 616176) -> BLEEDING DISORDER, PLATELET-TYPE, 19
SLFN14 (OMIM 616913) -> BLEEDING DISORDER, PLATELET-TYPE, 20
FLI1 (OMIM 617443) -> BLEEDING DISORDER, PLATELET-TYPE, 21
P2RY12 (OMIM 609821) -> BLEEDING DISORDER, PLATELET-TYPE, 8
FFAR4 (OMIM 607514) -> BODY MASS INDEX QUANTITATIVE TRAIT LOCUS 10
PCSK1 (OMIM 612362) -> BODY MASS INDEX QUANTITATIVE TRAIT LOCUS 12
FTO (OMIM 612460) -> BODY MASS INDEX QUANTITATIVE TRAIT LOCUS 14
MRAP2 (OMIM 615457) -> BODY MASS INDEX QUANTITATIVE TRAIT LOCUS 18
UCP2 (OMIM 607447) -> BODY MASS INDEX QUANTITATIVE TRAIT LOCUS 4
MC3R (OMIM 602025) -> BODY MASS INDEX QUANTITATIVE TRAIT LOCUS 9
UGT2B17 (OMIM 612560) -> BONE MINERAL DENSITY QUANTITATIVE TRAIT LOCUS 12
MIR2861 (OMIM 613418) -> BONE MINERAL DENSITY QUANTITATIVE TRAIT LOCUS 15
LGR4 (OMIM 615311) -> BONE MINERAL DENSITY QUANTITATIVE TRAIT LOCUS 17
PLS3 (OMIM 300910) -> BONE MINERAL DENSITY QUANTITATIVE TRAIT LOCUS 18
NR2F1 (OMIM 615722) -> BOSCH-BOONSTRA-SCHAAF OPTIC ATROPHY SYNDROME
RPS23 (OMIM 617412) -> BRACHYCEPHALY, TRICHOMEGALY, AND DEVELOPMENTAL DELAY
GDF5 (OMIM 615072) -> BRACHYDACTYLY, TYPE A1, C
BMPR1B (OMIM 616849) -> BRACHYDACTYLY, TYPE A1, D
NOG (OMIM 611377) -> BRACHYDACTYLY, TYPE B2
HOXD13 (PMID 24239177) -> BRACHYDACTYLY, TYPE E1
PTHLH (OMIM 613382) -> BRACHYDACTYLY, TYPE E2
PAPSS2 (OMIM 612847) -> BRACHYOLMIA TYPE 4 WITH MILD EPIPHYSEAL AND METAPHYSEAL CHANGES
NFIA (OMIM 613735) -> BRAIN MALFORMATIONS WITH OR WITHOUT URINARY TRACT DEFECTS
COL4A1 (OMIM 175780) -> BRAIN SMALL VESSEL DISEASE 1 WITH OR WITHOUT OCULAR ANOMALIES
BCKDK (OMIM 614923) -> BRANCHED-CHAIN KETO ACID DEHYDROGENASE KINASE DEFICIENCY
BRCA1 (OMIM 604370) -> BREAST-OVARIAN CANCER, FAMILIAL, SUSCEPTIBILITY TO, 1
BRCA2 (OMIM 612555) -> BREAST-OVARIAN CANCER, FAMILIAL, SUSCEPTIBILITY TO, 2
RAD51C (OMIM 613399) -> BREAST-OVARIAN CANCER, FAMILIAL, SUSCEPTIBILITY TO, 3
RAD51D (OMIM 614291) -> BREAST-OVARIAN CANCER, FAMILIAL, SUSCEPTIBILITY TO, 4
PTPRF (OMIM 616001) -> BREASTS AND/OR NIPPLES, APLASIA OR HYPOPLASIA OF, 2
PRDM5 (OMIM 614170) -> BRITTLE CORNEA SYNDROME 2
KCND3 (OMIM 616399) -> BRUGADA SYNDROME 9
PLAT (PMID 12227717) -> Back Pain
CISH (OMIM 614383); TIRAP (PMID 17322885); PLAT (PMID 1430592) -> Bacteremia
TBCE (PMID 12389028) -> Bacterial Infections
ASXL3 (OMIM 615485) -> Bainbridge-Ropers syndrome
TP53 (PMID 22071594) -> Balkan Nephropathy
BCHE (PMID 16884476); FOXE1 (PMID 16884476) -> Bamforth syndrome
EML1 (OMIM 600348) -> Band Heterotopia of Brain
GATA3 (PMID 20006695) -> Barakat syndrome
